Organism: Homo sapiens
Source: Enrichr library PFOCR Pathways 2023
Set type: genes read from a pathway figure of a published paper
Resource: https://pfocr.wikipathways.org/

Genes (9):
- DCBLD2 (discoidin, CUB and LCCL domain containing 2)
- GRAP (GRB2 related adaptor protein)
- HSF1 (heat shock transcription factor 1)
- KL (klotho)
- LMTK1 (lemur tail kinase 1)
- PLN (phospholamban)
- PLP2 (proteolipid protein 2)
- SRSF2 (serine and arginine rich splicing factor 2)
- TRHDE (thyrotropin releasing hormone degrading enzyme)

Set: PMC7367602 F1
Study: PMC7367602
